# cutaneous Paget's disease

Organism: Mus musculus
Source: Alliance of Genome Resources disease annotations
Evidence codes: IEA electronic annotation

A skin carcinoma that is characterized by infiltration of the skin by neoplastic large cells with abundant pale cytoplasm and large nuclei with prominent nucleoli.

Associated genes (1):
- Pik3ca (phosphatidylinositol-4,5-bisphosphate 3-kinase catalytic subunit alpha): implicated via orthology, IEA based on PIK3CA (Hsa)

Identifier: DOID:3450
Synonyms: cutaneous Paget disease; Extra Mammary Paget's Disease; extramammary Paget's disease; extra mammary Paget disease; extramammary Paget disease; extra-mammary Pagets disease
Parent terms: is a adenocarcinoma; is a skin carcinoma; is a Ductal, Lobular, and Medullary Neoplasms
